Gene list: smc1a
Organism: Homo sapiens
Source: Harmonizome dataset GeneRIF Biological Term Annotations
Set type: biological term
Association: gene-biological term associations from literature-supported statements describing functions of genes
Measurement: association by literature curation
structural maintenance of chromosomes 1A. Proper cohesion of sister chromatids is a prerequisite for the correct segregation of chromosomes during cell division. The cohesin multiprotein complex is required for sister chromatid cohesion. This complex is composed partly of two structural maintenance of chromosomes (SMC) proteins, SMC3 and either SMC1B or the protein encoded by this gene. Most of the cohesin complexes dissociate from the chromosomes before mitosis, although those complexes at the kinetochore remain. Therefore, the encoded protein is thought to be an important part of functional kinetochores. In addition, this protein interacts with BRCA1 and is phosphorylated by ATM, indicating a potential role for this protein in DNA repair. This gene, which belongs to the SMC gene family, is located in an area of the X-chromosome that escapes X inactivation. Mutations in this gene result in Cornelia de Lange syndrome. Alternative splicing results in multiple transcript variants encoding different isoforms. [provided by RefSeq, Jul 2013] (NCBI Entrez Gene Database, 8243)

Genes (4):
SMC1A, NIPBL, SMC3, MYC
